Organism: Rattus norvegicus
Source: Rat Genome Database disease ontology annotations
Evidence codes: ISO sequence orthology

Genes annotated directly (1):
- Xrcc1 (X-ray repair cross complementing 1): susceptibility, ISO PMID:23604281

Disease: 5 Alpha Fluorouracil Toxicity
Identifier: DOID:9001629
Parent terms: is a dihydropyrimidine dehydrogenase deficiency
